Curated Gene Ontology annotations of one organism
Evidence codes: ISS sequence or structural similarity

host cell cytoplasm (cellular component, GO:0030430)
- US12 (ICP47 protein): located in, ISS

host cell nucleus (cellular component, GO:0042025)
- US12: located in, ISS

Organism: Human herpesvirus 2 strain SA8
